Gene list: LINC00471
Species: Homo sapiens
Database: Enrichr library lncHUB lncRNA Co-Expression
Set type: genes whose expression correlates most with the named gene across public RNA-seq samples
Resource: https://amp.pharm.mssm.edu/lnchub/

Genes (100):
- ADGRL1 (adhesion G protein-coupled receptor L1)
- ATP6V1E2 (ATPase H+ transporting V1 subunit E2)
- BRD8 (bromodomain containing 8)
- C20orf203 (chromosome 20 open reading frame 203)
- C20orf96 (chromosome 20 open reading frame 96)
- C2orf42 (chromosome 2 open reading frame 42)
- C2orf68 (chromosome 2 open reading frame 68)
- CBY3 (chibby family member 3)
- CCDC121 (coiled-coil domain containing 121)
- CCDC28A-AS1 (CCDC28A antisense RNA 1)
- CDKL3 (cyclin dependent kinase like 3)
- CHST10 (carbohydrate sulfotransferase 10)
- COA5 (cytochrome c oxidase assembly factor 5)
- COPS7B (COP9 signalosome subunit 7B)
- COPS8 (COP9 signalosome subunit 8)
- CYB5R5 (cytochrome b5 reductase 5 (putative))
- CYLC2 (cylicin 2)
- DEFB118 (defensin beta 118)
- DEPDC4 (DEP domain containing 4)
- DKKL1 (dickkopf like acrosomal protein 1)
- DPF2 (double PHD fingers 2)
- DUSP19 (dual specificity phosphatase 19)
- DUSP28 (dual specificity phosphatase 28)
- EHMT2 (euchromatic histone lysine methyltransferase 2)
- FAM161A (FAM161 centrosomal protein A)
- FAM171A2 (family with sequence similarity 171 member A2)
- FAM193A (family with sequence similarity 193 member A)
- FAM218A (family with sequence similarity 218 member A)
- FAM221B (family with sequence similarity 221 member B)
- FDXACB1 (ferredoxin-fold anticodon binding domain containing 1)
- GJD4 (gap junction protein delta 4)
- GOLGA6B (golgin A6 family member B)
- GOLGA6C (golgin A6 family member C)
- GOLGA6D (golgin A6 family member D)
- GOLGA8F (golgin A8 family member F)
- GPR173 (G protein-coupled receptor 173)
- GVQW3 (GVQW motif containing 3)
- HINFP (histone H4 transcription factor)
- ING5 (inhibitor of growth family member 5)
- IQCC (IQ motif containing C)
- KAT8 (lysine acetyltransferase 8)
- KDM4D (lysine demethylase 4D)
- KLHL14 (kelch like family member 14)
- METAP1D (methionyl aminopeptidase type 1D, mitochondrial)
- METTL21A (methyltransferase 21A, HSPA lysine)
- MFF (mitochondrial fission factor)
- MORN4 (MORN repeat containing 4)
- MSI1 (musashi RNA binding protein 1)
- MTNAP1 (mitochondrial nucleoid associated protein 1)
- NFILZ (NFIL3 like basic leucine zipper)
- NUDCD2 (NudC domain containing 2)
- OBSL1 (obscurin like cytoskeletal adaptor 1)
- OR2B3 (olfactory receptor family 2 subfamily B member 3)
- OR4K2 (olfactory receptor family 4 subfamily K member 2)
- OR5W2 (olfactory receptor family 5 subfamily W member 2)
- OR9Q1 (olfactory receptor family 9 subfamily Q member 1)
- ORC3 (origin recognition complex subunit 3)
- OSGEPL1 (O-sialoglycoprotein endopeptidase like 1)
- PAAF1 (proteasomal ATPase associated factor 1)
- PARP2 (poly(ADP-ribose) polymerase 2)
- PATZ1 (POZ/BTB and AT hook containing zinc finger 1)
- PCDHB1 (protocadherin beta 1)
- PKN1 (protein kinase N1)
- PMS1 (PMS1 homolog 1, mismatch repair system component)
- POMGNT2 (protein O-linked mannose N-acetylglucosaminyltransferase 2 (beta 1,4-))
- PPP5D1P (PPP5 tetratricopeptide repeat domain containing 1, pseudogene)
- PROP1 (PROP paired-like homeobox 1)
- PRR3 (proline rich 3)
- RETREG2 (reticulophagy regulator family member 2)
- SLC35G3 (solute carrier family 35 member G3)
- SLC35G4 (solute carrier family 35 member G4)
- SLC35G5 (solute carrier family 35 member G5)
- SOX12 (SRY-box transcription factor 12)
- SPATA3 (spermatogenesis associated 3)
- SRGAP3 (SLIT-ROBO Rho GTPase activating protein 3)
- SYCE2 (synaptonemal complex central element protein 2)
- SYNGAP1 (synaptic Ras GTPase activating protein 1)
- TAAR5 (trace amine associated receptor 5)
- TEX54 (testis expressed 54)
- TIGD1 (tigger transposable element derived 1)
- TIGD7 (tigger transposable element derived 7)
- TLCD5 (TLC domain containing 5)
- TMEM225 (transmembrane protein 225)
- WBP1 (WW domain binding protein 1)
- WDR5B (WD repeat domain 5B)
- ZBED8 (zinc finger BED-type containing 8)
- ZBTB12 (zinc finger and BTB domain containing 12)
- ZFP82 (ZFP82 zinc finger protein)
- ZKSCAN2 (zinc finger with KRAB and SCAN domains 2)
- ZMYM3 (zinc finger MYM-type containing 3)
- ZNF2 (zinc finger protein 2)
- ZNF346 (zinc finger protein 346)
- ZNF382 (zinc finger protein 382)
- ZNF500 (zinc finger protein 500)
- ZNF512 (zinc finger protein 512)
- ZNF599 (zinc finger protein 599)
- ZNF610 (zinc finger protein 610)
- ZNF709 (zinc finger protein 709)
- ZNF785 (zinc finger protein 785)
- ZNF843 (zinc finger protein 843)
